Organism: Xenopus laevis
Source: Gene Ontology annotations
Aspect: biological process
Evidence codes: ISS sequence or structural similarity

Genes annotated directly (1):
- mecom.S (MDS1 and EVI1 complex locus S homeolog): acts upstream of or within, ISS

GO term: pronephric distal tubule morphogenesis
The process in which the anatomical structures of a pronephric nephron distal tubule are generated and organized. A pronephric nephron tubule is an epithelial tube that is part of the pronephros.
Identifier: GO:0039013
Parent terms: is a pronephric nephron tubule morphogenesis; is a distal tubule morphogenesis; part of pronephric distal tubule development
